Organism: Homo sapiens
Source: ChEA3 tissue library, endocrine glands
Content: genes co-expressed with the factor in samples of this tissue

Co-expressed genes (300):
HNRNPA1P33 KRT8P1 DNTT RP11-216L13.17 FAM47C KRTAP1-5 AC234582.2 KRT6C TINAGL1 KRT7 PPP1R1A BRD9P2 KRT78 PRR18 PCDHB3 RP3-426I6.2 SFN POM121L8P RP11-1134I14.4 DEFB103B KRT8P11 FAM90A25P NPY4R CTC-281F24.5 DEFB103A
PKP3 RP11-886H22.1 PRR14 XXBAC-B444P24.10 RP11-432B6.3 RAET1L DPY19L2P5 NUDT8 HRAS PRSS16 RP11-247C2.1 RP11-166O4.4 KRT18P27 RFC3P1 KRT8P28 AC008265.2 MDFI FOXD4L4 FZD2 AC093162.5 CDK2AP2P2 RP13-672B3.2 KRTAP2-2 RP11-582E3.4 AGGF1P1
PRG2 IL1RAPL2 TP53I3 HCG4P8 DDX1 UNC93B6 GPR15LG ERVV-2 RP11-350O14.18 C3orf36 AGAP3 PCBP4 RP11-49P4.7 RP11-643G16.3 MISP RP11-676F20.2 PHC1P1 H1-7 KRT8 PKP1 CTSB SNRPGP15 HNRNPA2B1 TRPV5 ASS1P11
PHB1P1 TMEM238 RP11-492I2.1 CYCSP34 CERCAM OR2AT4 KRT33B NRL RP3-389A20.5 TAAR1 AC012354.8 RP11-809H16.3 OR2Z1 AP000949.1 RP11-1081L13.5 RP11-1360M22.2 MMP26 RP11-432M8.5 KRT8P18 KRT18P35 RPSAP72 KRT18P32 RP11-261C10.8 OOSP2 ZMIZ2
RP11-551G24.3 LILRP2 GARIN3P1 RP11-578F21.4 PRAMEF34P CRB3 CICP24 ARTN KRTAP12-1 NOS2P1 LYPD2 FAM187B FLII SLC9B1P1 RP11-207F8.1 PTMS RP11-113D6.3 RP11-776K3.1 SUN5 TTC9 SLC9B1P2 CD248 LLGL2 RP11-109E12.4 RP11-1180F24.1
RP11-321E2.2 MTATP6P15 RP11-639F1.2 KRT18P18 GAS6 NF1P12 STSP1 OCM2 GUCY2D CDY6P KRT36 LOC102724560 RASSF7 VCY VCY1B RP11-626K17.5 SCARF2 SPANXN5 SLC6A6P1 KRT18P28 RP11-588D3.1 SH3GLB2 SHKBP1 PITPNM1 RP11-1110J8.1
CRYBG2 COMTD1 MT-CO2 MBD3L2 NANOS2 KRT18P62 FHIP2B Z95704.3 SMPD2 RP11-107G24.3 RP11-109N23.6 AQP12B GPR20 HOMER3 HLA-G TNIP2 AC090960.1 BDP1P KCNK15 SLC9B1P4 RP11-157L3.9 TAL2 CHRNA10 ZNF705B NMUR2
TICAM1 METTL24 FAM217A RPL23AP21 RP11-449D8.3 RNASEH2CP1 RP11-529A4.9 CST6 CAPN1 SLC25A31 TP53I11 GUCA1B RP11-358N4.5 HNRNPD PSG1 EPS8L2 STK25 RPL7P35 GS1-388B5.3 AC022153.1 RP11-216L13.21 ST14 COPZ2 CICP17 CLDN7
C19orf18 ATN1 RP11-274B21.12 CT45A5 ZDHHC8 RP4-682C21.2 RP11-552E4.3 NME5 ADAP1 THAP12P6 CTC-479C5.6 SEPTIN8 RP11-521C10.1 IGFL1 NAA20 AC006335.2 RP11-433C9.3 AGGF1P10 ASCL3 CTD-2054N24.1 DUS1L ZNF658B PANX2 KRT19 CNKSR1
KRT8P9 RP13-638C3.6 RFXAP MAGEB6 ADM5 CCDC92 LPAR2 SETP10 RFESDP1 B3GALT6 DCST2 TRIM43B EFNA2 GORASP1 MINK1 GPRIN2 OR51B6 RPS3AP54 SORBS3 HNRNPH3 LIM2 RP11-488L18.3 PKD2L1 TRADD CYCSP51
RP11-101E19.8 RP11-309L24.6 EPS8L1 DMTN KRTAP2-3 HARS2 CAPNS1 VN1R110P MCRS1 ZNF777 REG1CP MT-CO1 CDK18 CALM1P1 STXBP2 RP11-332L8.1 PCDHA7 LRCH4 MTCO1P52 MTCO3P15 PTPN2P1 FTLP13 MTATP6P3 GTPBP6 CTXN1
GS1-124K5.9 AC009945.4 SRIP3 SEPTIN3 RP11-110J1.2 SETP12 PPP2R5B BCL9P1 ADAM20P2 HNRNPM TTC31 COASY MAB21L4 PHF11 SPDYE17 TRAPPC14 TBC1D3C TAS1R2 PRSS8 HNRNPA3 SERINC2 KRTAP5-5 CSPG4P4Y GPATCH4 EFHD1

Transcription factor: ZIC3 (Zic family zinc finger 3)
